Organism: Homo sapiens
Source: MSigDB 2026.2.Hs, Human Phenotype Ontology

Members (11):
ABCG5 ABCG8 APOA5 APOB APOE CYP27A1 LDLR LDLRAP1 LMNA LPL PCSK9

Gene list: HP_PRECOCIOUS_ATHEROSCLEROSIS
Precocious atherosclerosis
Exact source: HP:0004416
